Organism: Rattus norvegicus
Source: miEAA, Cellular miRNAome Highly expressed mature

microRNAs (10):
- rno-miR-30e-5p
- rno-miR-22-3p
- rno-miR-223-3p
- rno-miR-16-5p
- rno-miR-191a-5p
- rno-miR-181a-5p
- rno-miR-148a-3p
- rno-miR-92a-3p
- rno-miR-142-5p
- rno-miR-143-3p

microRNA set: Highly expressed in CD15 cell
